Organism: Homo sapiens
Source: DSigDB
Evidence: approved drug, PubChem bioassay activity

Targets (2):
- SLC47A1 (solute carrier family 47 member 1): IC50 7.3 uM
- SLC22A2 (solute carrier family 22 member 2): IC50 4.4 uM

Compound: rimantadine
